# PS(22:6(4Z,7Z,10Z,13Z,16Z,19Z)/22:6(4Z,7Z,10Z,13Z,16Z,19Z))

Organism: Homo sapiens
Source: Harmonizome dataset HMDB Metabolites of Enzymes
Set type: metabolite
Association: protein-metabolite associations by manual literature curation
Measurement: association by literature curation

Genes (39):
DGKD, SMPD4, SCIN, SERINC1, SCARB1, FNBP1, ATRX, DGKG, CAVIN2, CAVIN3, ATP8A1, PLSCR5, CPNE6, DGKB, PLSCR1, PLCD3, SMPD3, PISD, PTDSS2, DGKA, PRKCA, TRIP10, INPPL1, PLSCR3, MOGAT2,
PTDSS1, MFGE8, PIK3C2A, SERINC5, CPNE1, PLA2G10, FNBP1L, PLA1A, ANXA9, PLSCR2, JMJD6, PLSCR4, CXCL16, SERINC4

Link: http://www.hmdb.ca/metabolites/HMDB12450
